# bj

Organism: Homo sapiens
Source: Harmonizome dataset HPA Cell Line Gene Expression Profiles
Set type: cell line
Association: gene-cell line associations by differential expression of gene across cell lines
Measurement: gene expression by RNA-seq

High expression (757):
SBSPON, ACKR4, OXTR, NEK7, GPAT2, LMOD1, RECK, ALX3, APPL2, HERC4, YIPF5, DNAJB4, CCDC81, IKBIP, SPDL1, TMEM204, LUM, SGTB, PKD2, MACIR, EPG5, ABHD5, SMURF2, RGMB, MGARP,
C12orf75, FBLN5, P4HA3, LRRFIP2, CEMIP, MICOS10-NBL1, UACA, TMEM263, CPXM2, CKAP4, COL1A2, GREM1, PGBD3, MASP1, TSLIG3A, ARRDC4, NID2, NEDD1, PRELP, RTN4, CNN1, RAB3B, USO1, PCDHGA12, TPM2,
DCN, FEZ2, ATP2B4, TNFRSF11B, GABARAPL1, VPS37A, FNDC3A, CCBE1, KATNAL1, COL1A1, CCDC14, PCDHGA2, EVA1B, ASCC3, KIRREL3, RCN3, TVP23C, PEA15, HIC1, CITED2, RND3, NIPAL3, COL6A3, ELL2, P4HA1,
DKK3, SLC35B3, SYPL2, LOX, HCFC2, IRAG1, CSRP1, CLUL1, BGN, COPB2, COL8A2, FKBP14, ARF4, LIMA1, RRAS2, SOCS5, CCDC73, RAB3GAP1, MXRA8, SEC24D, PRPS1, C1S, HSPB6, RDH10, DRAM1,
ARL1, B4GALT4, PRDX6, EXT1, LAMA2, THY1, GINM1, PTS, CLIC4, ANO10, SSC5D, PBLD, EFEMP2, ANKRD13A, C1R, MMP3, SEC23A, LTBP2, CALHM2, LEPROT, CTSK, PGRMC2, MYLK, EMILIN1, COL3A1,
ERCC6, THBS2, P4HA2, MARCHF3, PGM3, TAF13, EEA1, ITGB1, FGF2, SULF1, CDKN1A, DUSP14, UBL3, GLT8D2, LMO7, WNT5B, USP53, SLC8A1, CTSC, CUL4B, PPP1R12A, FGF5, TCEAL3, GABBR2, TMF1,
CDC50A, GOLT1B, KCTD9, DIAPH3, SEC31A, MMP1, PTGS1, STX2, MAP4K5, SYNPO2, TLE4, LRRN4CL, CORIN, MICA, SEPTIN11, DDR2, KCNS2, AK5, CCDC80, ARFGAP3, COL5A3, PAMR1, IGFBP7, MORF4L2, PRPH2,
TMED7, ELN, SLC9D1, PCDHGA4, SERPINB7, THSD1, COL11A1, PAPSS2, IL11, SOCS6, DUSP1, CRISPLD2, LOXL2, CTIF, ARID5B, FRMD6, HDLBP, CTSB, MAP3K20, SNX19, LNPK, TIMP3, COPB1, C17orf107, TPBG,
MRC2, AGA, MT2A, CD274, MFGE8, SVEP1, UGGT2, PODNL1, PTGS2, SGIP1, UBA6, CREB3L1, EHD3, ADAMTS6, SCD5, WBP4, PELO, NDEL1, WDR44, KDELR3, FICD, C22orf15, TAGLN, NEK10, FAP,
PEAK1, CALM2, GBP3, FGF7, FAM114A1, CD248, PDGFRB, FSTL1, PMCH, FLNC, ATOSB, CYB5R3, TNFSF4, MMP19, SPRYD7, ACTA2, SERPINE2, COL5A1, EXT2, PRRX1, FKBP9, DSEL, TMEM220, SERPINE1, CTNNAL1,
FLT1, BIRC2, ATP10D, FHIP2A, DIO2, SCN9A, SH3PXD2A, ABI3BP, SERPING1, GFPT1, RHOA, RAB11FIP5, MATN2, CXCL12, NAALADL1, UAP1, POFUT2, ARSK, HSPE1-MOB4, FCHSD1, SLC38A2, ITIH5, NAGK, IGFBP5, ADAMTS2,
ANPEP, ADGRA2, ISLR, PLOD2, RAB23, ARHGAP22, ANXA5, MYL6, TRIOBP, TWSG1, SGCB, SLC4A7, MOXD1, TRIM55, ENPP2, CLEC3B, PDCD1LG2, COL6A6, RNF25, PHTF2, F10, FGF1, GRAMD2B, PCDHGB4, NXPH3,
RAB18, TXNDC15, ATP6V1D, DDAH1, DAP, TVP23B, SERINC1, PDIA3, HSP90B1, KCTD16, NEXN, PCDHGA8, SLC4A4, MAP4, TSPAN5, PURA, GPR176, CAMK2D, S1PR1, MAPK8, CRIM1, PITRM1, PKNOX1, CENPQ, UTS2B,
CALU, VEGFC, TBC1D8B, COL8A1, TMEM165, SH3RF1, FSTL3, TCEAL6, GCNT1, PJVK, GAS6, FKBP7, TIPARP, PPP1R36, CERCAM, TMEM47, TMX3, ADAMTS1, TIMP1, SMTN, DDIT4L, ALPK2, PAM, ZDHHC2, FBN1,
PCDHGA3, CMPK1, SNX25, ADAM9, MAP2K3, CD99, PIP5K1C, MYO1B, CNEP1R1, POLH, PEDS1-UBE2V1, ARHGAP18, LY6K, LINC01119, PLAC9, DCBLD1, SSX2IP, ZNF83, COL6A2, NABP1, PSG1, SECISBP2L, COL6A1, YWHAH, SLIT2,
AEBP1, FAS, SRGAP1, SPRED3, COPG1, ILK, SLC39A13, MEGF6, GLRX, RAB1A, SLC22A4, KDELR2, GOPC, SMCO3, FERRY3, GLIPR1, COL7A1, LAMC1, ZNF23, EHD2, CHAC1, MRGPRF, UFM1, COL12A1, SHCBP1,
CREB3, LOXL4, DPP4, TRMT9B, ADM, SEPTIN10, CAPZB, FKBP1C, BBS7, KCNC4, PCOLCE, HSPB7, DOCK5, MINDY3, ATP2C1, RAP1GDS1, RAD18, FMOD, CLEC4A, TMEM181, MKX, COL5A2, ADAM33, IGIP, MYL12A,
PEAR1, OPN1SW, CDH11, NFASC, BMPER, FILIP1, SSR3, KATNBL1, TM2D2, ARCN1, EID3, CFL2, TMEM130, VAMP5, A2M, CHURC1-FNTB, STARD13, DCUN1D4, STX12, TRIM61, ITGA6, GALNT5, KCNK2, LAYN, TMEM234,
MBNL2, DEGS1, FBLN2, MCFD2, CRYAB, TNFRSF10D, SH3BP5L, IL7R, MYL9, PDE1C, POLK, TBX3, CYB5R2, CLMP, MOSPD2, POSTN, PVR, ACTN1, SERPINB2, MXRA5, MAMSTR, VTA1, SLC39A7, SUSD5, SYT15,
SOWAHC, DAB2, CSPG4, DOCK10, PRIMPOL, SFRP1, CLOCK, EIF4E2, TMEM117, MTAP, TUBB6, AVEN, DERL2, SLC41A1, SLAIN2, SEPTIN2, ADGRL4, PTGFR, ALX4, GOLIM4, CD63, TRAM2, AOX1, SBSN, BPNT2,
DCUN1D3, SGCD, CDK17, TIMP2, RGS4, BLZF1, DST, STC2, PLOD1, PLIN3, CSGALNACT2, MTMR6, PDC, RNF41, KDSR, PLA2R1, DGKA, ARHGEF33, DCTD, CALD1, SEMA7A, COPA, TSHZ1, COL15A1, ACO1,
RIOK2, LOXL3, WDR1, MAB21L1, FANCB, GALNT15, TRAPPC4, PGM5, SLC35G5, ZNF154, MYADM, PLPPR4, BTBD10, EPHB1, MARCHF4, MMP10, MRAS, RUSC2, RSU1, KCNMA1, ARSJ, MFAP5, COL16A1, BDNF, SBDS,
PLEKHA3, FZD7, PARVA, KCNE4, DCLK2, CAP1, ADGRD1, NPTN, NUDT9, ERLIN1, ASPN, SERTAD1, RCN1, TPM1, RCAN1, TMEM167B, ZCWPW2, WNT5A, TMEM237, YTHDF3, SNHG28, RNASE4, TCEAL5, SEC61A1, TRNP1,
NPR2, DKK1, MICU3, NRBP2, ASPH, ACVRL1, CAMTA2, TM9SF3, LIMS2, NTM, CPZ, MELK, HAPLN1, NAALADL2, PHAX, XDH, GPAT4, IGFBP4, GPC1, PACS1, PTGIR, ALDH1A1, SPOCK1, CD59, NPHP3,
ITGA11, CCN1, TSC22D2, ZBTB47, OLFML3, PALS1, CORO1C, CASTOR3P, INHBA, MEIS1, NPR3, GOLGA4, LETM2, MGLL, LPAR1, LHX9, BHMT2, NAV3, ABCC9, QSOX1, PRSS12, ECM1, RABAC1, SPARC, ATP8B1,
PDLIM7, SPOCD1, MME, SCUBE3, BEND6, DYNC1I2, F2RL2, PDGFRA, SLCO2A1, CD81, FMN2, ANLN, TRAM1, PDE5A, IFIT1, TMED7-TICAM2, DHX29, ACTG2, TMEM214, OSR2, L3HYPDH, FAM167B, CALR, MGP, STPG1,
OSR1, STOM, ATG12, CPA4, MEAK7, TMED2, PSMC3IP, NKIRAS1, PCDH18, IL33, TMEM200B, TCIM, IER3IP1, RAB7A, DNAI3, IGFBP6, IGF2, FAM20A, FKRP, FHL1, FILIP1L, CYP2U1, COLEC12, EDA2R, INSYN2B,
PLPP4, HHIPL1, CCDC71L, MSRB3, EXOG, KITLG, GADD45A, ITGA5, FKTN, FOXF1, REXO2, PPP2R3A, FZD2, PLK3, RTTN, CTTNBP2NL, MYBL1, CACNA1C, PTPRN, STX7, SURF4, MYPN, SELENOS, NIM1K, FERMT2,
TDRD9, ATP6AP2, MPP4, FAM13B, CSDC2, CENPI, ALDH1L2, TMTC3, LEPR, CENPT, CCDC50, IER5, DNMBP, PIK3C3, VASN, ITGBL1, KIFBP, LRRN3, ZNF367, ACVR1, C1QTNF2, C1GALT1C1, ZHX3, LRRC15, CAVIN1,
DIRAS3, SLIT3, HPS5, THAP6, SEMA3A, FN1, APOD, BST1, COG1, CNTNAP1, DNASE1L1, TICAM2, PPP1R3C, RBM24, OGFRL1, STMN2, SHBG, PAPPA-AS1, MMAA, TMEM200A, FBLN1, PSMD2, RASA1, ABL2, HAPSTR1,
PSG9, WNT2B, MAFF, CLTB, HOXA11, KCNJ3, DRAP1

Low expression (1261):
H1-4, CYP1A1, TMC8, SHPK, PKP2, SLC16A10, ST14, SPOCK2, ARAP2, HLF, PRRG2, GREB1, MYH7B, RNASEK-C17orf49, H3C12, POU2F1, CGN, LRRC8B, ADM5, RUNDC3A, TLE3, CHKA, CPT1B, TFAP4, FBXL14,
ZNF687, TECR, ACTR5, YTHDF1, FMC1, ANKHD1, CYC1, POLRMT, SPNS2, LAMTOR4, HIGD2A, ZNF592, JARID2, HCFC1, PCIF1, BEND3, RBM15, ABHD14A-ACY1, UNK, MPND, MTFP1, MERTK, BMF, CHKB-CPT1B, PYGO2,
MRPS15, NAXE, KIF13B, CHERP, H2AC20, PARD6A, SRGAP3, SNX27, FAM117B, SNRPA, LAGE3, PPP1CA, ELMO3, SWSAP1, DBP, PHOSPHO2, PATZ1, ZNF652, NPIPB8, MRPL21, MRPL34, KREMEN2, NPIPB11, CPSF4, PRMT2IP,
STAMBP, UBN2, COX6A1P2, CDPF1, LINC00999, CA14, TSEN54, SLC15A2, SPG21, COQ8A, PTPRCAP, USP21, PLAGL2, TRAPPC6A, TAF4, WDR74, SNRNP200, MUTYH, YJU2, MAP2K5, B4GALNT3, SLC11A1, HOOK1, DUOX2, STXBP5L,
STON2, CNBD2, PRAME, JPH3, MFNG, TBXAS1, PFKFB1, MACC1, EVPL, REM2, PTK6, TNFSF10, EFNA1, C6orf52, FGD3, GGTLC2, MCF2L2, MYH14, C11orf71, UNC5CL, CCER2, AGBL5, HESX1, C3orf62, RIMS3,
RNF44, BANF1, BOLA2B, NDUFS3, PSMG3, PPARGC1B, GDF9, ANP32A, PHF14, GATAD2B, PRUNE1, P2RY11, ZNF169, MYO1F, TBC1D7, NCOA5, GUSB, UQCR10, PDIK1L, SART1, FOXK2, NDUFB7, ZXDC, KMT2B, MRPL53,
PRPF6, OFD1, EFNA3, TEN1, LRBA, PSMB4, DCXR, PMF1, GTF3C2, SGF29, BABAM2, ELOVL7, PSMB3, DNASE1L2, ZNF653, DPH2, TOP1MT, ANKRD13B, LRRC28, MAST1, RHBDD3, TDRKH, PRPF19, DHX35, TIMM17B,
FBXO46, INO80D, TUFM, PCMTD2, NDUFB11, C22orf39, TARS2, SURF2, MRPS14, HSD17B10, GID8, C2orf15, RTN4RL2, THOC6, NELFA, RBM14, RPS28, RALGAPA2, SOCS7, KMT2C, RPS21, BOLA2, TSGA10, SAPCD2, NDUFA2,
ZNF121, LPAR2, TMEM164, TMEM94, COA5, PARD6B, ECE2, TSSK3, SNX15, PATL2, CITED1, SCNN1A, MLXIPL, TAS2R20, DSC2, TCP10L, CLDND2, AFAP1L2, CXCR4, POF1B, ESRP1, MPIG6B, SLA2, WFIKKN1, ACKR2,
RNF224, FHIT, NLRP9, GRIN2C, SERPINF2, TJP3, SLC16A9, RNF43, GJB2, TERT, CRB2, CDH3, PDE6A, SMPDL3B, ECT2L, TUBA3D, TSTD1, KCNQ4, COX8A, ARHGAP45, MBNL3, SSRP1, RBM12, CEP72, RAD9A,
ZNF786, ZSWIM1, HMBOX1, ITGB2, NFYC, ZNF81, RHPN1, CFAP68, FLVCR1, CDK4, PRR14L, MRPS30, TET3, EHMT2, NR6A1, DPM1, BSN, KCNJ14, STRBP, URM1, AGAP2, FOXK1, RSKR, GPATCH3, LIPT2,
AHCY, IQGAP2, EXOSC5, MRPL38, THAP11, TRRAP, PPP1R35, PNKD, FAM186B, NAIF1, ADAM22, SYP, PEX16, NTHL1, XAB2, TRMT112, BNIPL, FOXJ3, BCL2L11, PTPRE, TADA1, ENSA, PLIN4, EFCAB12, AXIN1,
PARP16, CTBP1, FAM229A, ARMC2, CKS1B, H3-3A, SLC25A39, TIGD4, NELFB, MARK2, PPFIA3, POLR2G, DPH6, TMEM223, MARS2, SRCAP, ARID2, NDUFB9, NDUFA3, SP2, ATP5MC2, MIIP, RPS16, AMIGO3, SMDT1,
DNTTIP1, AMBRA1, TPRN, ARF5, METTL18, ZNF212, ACVR2B, POC1B-GALNT4, ATP5PO, ZBTB48, IGFLR1, PAQR6, MRPS2, C15orf61, STK26, MAZ, SPOUT1, HLA-DMB, CCNI2, CKMT1A, CKMT1B, IL9R, PRPH, MUC4, DSC3,
EHF, FAAH2, OMG, KCNJ11, KCNH2, NKPD1, NLRP11, CD38, HOXB9, CYRIA, HLA-DRB1, MISP, PRODH, AZGP1, TNNI3, CLTRN, KLHL31, LRIT3, PIK3AP1, S100P, CEACAM1, AK7, PRPF38A, VAC14, ABCA7,
KHK, OTUD7A, BCKDHA, ECH1, LMBR1, ITPK1, CCDC51, PAXIP1, GSR, TUBB1, TRAP1, TRIM73, VHL, CIZ1, ZNF16, MCRS1, MARCHF9, RNFT2, CEP95, CHD7, DDX39A, NCOA6, HSPBAP1, COG2, INO80C,
PRRC2C, TIGD3, MRPS18B, SIN3A, ECSIT, WAS, PIGA, PRDM15, TSPAN33, NXT2, NOP53, CSK, DMAP1, DUS4L, ESCO1, ATG4D, ASB7, HSD17B7, BAG6, MIF4GD, INTS14, ERI3, MRPS18A, BCOR, C2orf68,
QTRT2, DDX49, PSMB2, KDM5C, COX6C, LTB4R, RCC2, VMA22, COL9A3, EIF3K, COX6B1, RPL35, TBL1XR1, AKAP8, DCPS, RPL19, CTNNBL1, WDR59, RMND5A, TMEM86B, MAP3K11, ESR2, NUDT1, FLAD1, PCNX3,
ROMO1, DUS3L, AKAP1, FAU, H2AC17, SULT1A1, FAM222A, KATNB1, METTL25B, UBE2O, SDHAF2, TIMM29, LYPLAL1, ADGRL1, HDGF, SOX7, TCAP, MRPL9, B4GALT3, SHMT1, BRD4, ANKHD1-EIF4EBP3, CCDC88B, UBXN2B, KHDRBS1,
CCDC57, SLC60A1, PWWP2A, MAML1, CACNB4, SNN, MRPL11, ITGA9, MZB1, HSD11B2, PLAC1, C8G, CPVL, FBP1, LAD1, LPAR5, CHRM4, CBFA2T3, GPBAR1, CHAD, MSANTD1, KCNK12, GPR179, LHX6, DNAH3,
CHRNB2, SPN, LGALS4, GPRIN3, GNRHR, C9orf153, HPGD, MTTP, DAPP1, HGD, DHDH, HAVCR2, COBL, RP1L1, MYT1L, BIK, SYK, CLDN20, SYT12, HSH2D, OTX1, LIN28B, PGAM5, RAB3IP, PILRA,
ALKBH4, SLC35F2, HPX, RPS6KA1, POLR1H, KLC4, ZNF174, MACROH2A1, GGA2, SF3B2, CSNK1G2, PPT1, FAM231D, OTUB1, MRPL2, NDUFB4, SLX4IP, PIM3, RAB11B, BRICD5, ZBTB33, CBFA2T2, RLF, RCE1, TMEM14B,
GTF3C5, APH1A, ATXN1L, NDUFS7, RBM33, OGFOD2, ZSCAN2, SURF1, C12orf76, BABAM1, ZBTB12, ISOC1, SMARCB1, DGKD, DTX2, LRIG2, RPS15, COX5A, CCDC97, PXMP2, BMP8B, ALPK3, VPS51, DSG2, SINHCAF,
NBEAL1, CNNM3, PAFAH1B3, KDM3B, TBC1D30, KAT5, PARP6, GLRX5, NDUFV1, WDR36, RALY, ASPSCR1, STEEP1, TMC6, USF3, CLDN15, RNF126, LYPLA2, TM7SF2, ADAR, INSIG1, ZBED4, NUDT3, SLAIN1, CELF6,
ANKRD16, POR, RFXANK, PAK6, POLR2I, TMEM205, CPSF6, RBM10, CIPC, AGER, PSMB6, GIT1, JMJD7, NIPSNAP2, ZNF581, ACOT8, EPOP, ZNF787, NPIPB6, LINC01547, KMT5C, HDAC8, COX6A1, KCNIP2, PER2,
SYTL1, POLD2, RPS5, RPA3, PPAN, SLC25A5, ACO2, XPO5, FBXO16, THAP9, PMS2, ATP6V1F, LMTK2, HMGCS1, GTPBP3, POM121, TRIM6-TRIM34, BRAT1, MRPL22, NBEAL2, UBXN1, MATR3, TAF8, SIDT1, CDH23,
SPEF1, LCN2, SLC9B1, DNAH12, GRIN1, NEK5, ABHD1, CECR2, TTLL13, SERPINC1, LANCL3, PRCD, NLRP2, TRIM71, TFCP2L1, CD22, FXYD3, BTBD18, NPB, RSPH1, RAB25, CA2, PNCK, CRACDL, CX3CL1,
H2AC12, HEATR4, LRGUK, KLHL32, AMY1C, NPNT, PROM1, AMY1A, TNNC2, SCUBE1, MCM9, NFRKB, WRAP73, GCHFR, FAM234B, ERAL1, MANEAL, CDRT15, MCCC2, CASTOR1, ZNF335, TKFC, MMAB, SLC67A2, HMGCR,
PLS1, MRPS7, TTC32, FZD5, FDPS, MED25, ATXN2L, ACBD6, FOXRED1, SREBF2, SHLD1, PELP1, SGPP2, SLC35H1, AIP, ULK3, PHKA2, PSMC4, POLR2J, ILF3, TLE6, CDK3, PAQR4, MTMR4, SF3B5,
ANKMY1, GET4, RPS11, GTPBP6, ZNF273, FKBP6, SRCIN1, STK38L, AGO1, TIAM1, ESAM, PRR3, PPM1L, ERG28, MRPL23, UXT, URB2, REPIN1, CNOT6, EEF1G, NDUFA11, FRAT2, SARS2, SCAMP5, ABCD4,
NARF, RNF19B, HDAC3, DHX30, IDH3B, DENND4B, RPS29, UTP18, ARRB2, MED12, LRFN1, PTCD1, KLHL24, TBX6, CIAO2A, FLYWCH2, NHERF1, TSFM, SET, EIF2B5, RPS14, HNRNPU, RASSF3, MRPL4, RPS4X,
SLC25A13, VAMP8, PLEKHH1, SIRT6, HDAC6, FSAF1, SCD, NDUFA12, RNF187, PCCB, SENP5, NARS2, DDX28, PHF12, GNPAT, TWNK, FAM53B, RFX1, LCP1, SMARCD1, MSI2, SPATA2, DDX27, FIZ1, PTGES2,
RGS14, CPT2, NELFCD, MDH2, SLC35E2B, GCNT3, TMEM163, TESC, HS6ST2, CRISPLD1, SEC14L5, LRRN2, CCDC181, TRIM50, CD53, TMEM74B, CCDC3, MCIDAS, CYBB, KANK3, SH2D3C, POU3F2, FGF13, GRIK1, KIF1A,
VIPR1, RYR2, GALR2, SLC44A4, LONRF3, RPL3L, SLC5A11, NOD2, CXXC4, MAGEA3, MAGEA6, SACK1E, CD96, INHBC, CAMKV, C3orf80, IFNLR1, RERG, DTX1, PPP1R16B, PACSIN1, AMY1B, HEY2, ROPN1L, PDE10A,
SMARCA4, UBL5, TMEM129, PRMT1, HCFC1R1, SDHAF1, SEPHS1, MRPS16, CDK2AP2, DEPTOR, SIKE1, TRIM65, MTX1, AGAP5, DCAF11, NDUFA13, RSBN1, AKAP8L, MCM2, MRPS12, WWOX, RAPGEFL1, LSM7, RGS9BP, POLG2,
UCKL1, TMTC4, UQCRQ, ALYREF, CHTOP, RNPS1, AIFM1, SLC68A1, ZMYM3, DGUOK, TRAF7, ANXA9, TM9SF1, FBXL22, SNX10, DMAC2L, APOO, RMND5B, NR3C2, TM4SF19, RBM38, CRTC2, CP, SMIM5, LARP1,
PRKD2, ZNF213, CLN6, RPL18A, ZNF394, R3HDM4, EIPR1, MTMR14, SP1, SKIC2, ALKBH2, DDX41, LTB4R2, GCH1, HNRNPA0, HDHD5, SF3B3, TEX9, BICDL1, UNG, NDUFB2, THAP4, PRCC, ACTA1, RPP21,
NOL12, POMK, NSL1, HES6, F11R, RNASE10, MDM4, NSUN4, H2AZ2, INTS1, ATP5MG, FZD3, RPUSD2, PSMD4, HSDL2-AS1, USP3, RCL1, CHCHD5, ZBTB40, AKR1C3, MLLT6, HEXIM2, ALG3, SNAP47, MLST8,
ZNF446, SFPQ, OAS1, SLC25A15, TOR2A, ZNF519, ATP13A1, MGAT4A, IFT52, LYZ, LSM4, ORC1, SEMA6B, GCNT2, RBM8A, PDP2, HERC2, BLOC1S3, ZSCAN31, PEX6, CARMIL3, LCMT1, MAP3K4, FASN, PROSER1,
ITGAL, UNC5C, WNT10A, TP63, NTN3, MAT1A, LINC01590, SERPINA5, TTC9B, CAGE1, H4C1, HPD, IGFALS, RTBDN, CDHR5, MAP3K15, WDR72, USHBP1, CHRM5, FSTL4, GALNT13, ABCD2, BIN2, NPC1L1, SPDEF,
ST8SIA5, SHISA7, NCKAP1L, LRG1, GFRA3, FCGR2A, HLA-DRA, FBXW12, RASAL3, SELL, CYP39A1, CYP4F3, ASB2, BCL11B, ALDOB, PTPN7, SLC5A6, RNF220, TMPPE, ATAD2B, MRPL54, NRL, COL9A2, EEFSEC, ANGEL2,
ICE1, FDXACB1, FGFR4, ZC3H3, MRPL10, KAT8, PPIH, B3GNT4, LYSET, LIPT1, ACTMAP, NPIPB9, TAF6L, ARID1A, MRGBP, WRNIP1, RBM15B, CBX2, RRAGD, EIF4B, STK35, DKC1, GMDS, ZNF689, DCTPP1,
ZNF598, RPL8, SULT1A2, PGAP2, NEK4, TMEM161A, MSH5-SAPCD1, DNAAF2, SF3A2, PDCD2L, PPTC7, DEDD, DDX51, SPEN, USP42, ZBTB37, AGAP7P, TMUB1, TFAM, TARBP2, NXT1, PYGM, SMARCD2, TULP4, ASPRV1,
GPR160, LINC01560, NKRF, AUP1, CFP, BACC1, NOA1, PMEL, IRGQ, SPINDOC, NOSTRIN, TUT1, TCOF1, ARMC7, CEL, METTL21A, WDR83, TXLNG, ZCCHC10, NHP2, AIF1L, MAP2K6, PMPCB, GATAD2A, CTCF,
COQ7, RFC4, PRSS27, PCBP1, FBXL19, CYB5R5, ZNF33A, TMEM170B, SLC33A2, PITPNM2, H3C2, SBK1, NTPCR, SLIT1, CAPS, CHRNB1, IGSF3, COX15, RNF5, SAP25, TSSC4, HS1BP3, APBA3, MVK, ELOB,
ZBTB34, ANKRD13D, SNRPD2, SMG7, RPS6KB2, HIPK1, ATP5MF, PET117, BCKDHB, DEPDC1B, TNFRSF13C, TPK1, DDT, ACACB, RAC3, IRF2BP2, CRKL, SECISBP2, GSTM4, MBTD1, KDM2A, MORN1, RREB1, HSP90AB1, AKAP9,
SLC25A26, CHCHD10, GLS2, C17orf58, NDRG2, EBP, INTS10, NUP205, ITGB7, PACC1, MYG1, STOML2, TMEM177, CIAO1, ZDHHC4, KDM1A, CYP2D6, TAF10, TIGD1, SIVA1, DPF2, GPBP1, SFMBT1, ZFP64, CDK5RAP1,
SCAI, TRUB2, MPLKIP, SPATA24, RPS6KA5, SNRPB, DHX37, MAP2K7, IMMT, CYSRT1, DIS3L2, RPRD2, DTNB, SDR39U1, RSBN1L, ZNF398, CYRIB, UNC13D, RPIA, SUGP1, GDPGP1, NR1H3, ZBTB26, GJC3, ZBTB7C,
ALDH3A1, CD247, VAV1, HLA-DQA1, KCNN3, DRD4, ENTPD8, NEDD8-MDP1, GP6, TPRG1, MYO3B, LRRC4B, MAGEA2B, FAM78B, HCAR1, KCNJ13, NUP62CL, APOA1, CD33, FXYD6, HOXB6, HOXB7, HOXB4, RNASE1, CYP26A1,
HLA-DRB5, SLC44A5, MIR9-1HG, CFAP92, DRICH1, IGLON5, CNTNAP2, PDIA2, MAGEA2, PLIN5, ANKRD22, CELF4, ZSCAN5B, NTRK1, P2RY1, ERBB4, GDA, ZIC5, TLR2, CDK5R2, IL1RN, DRC5, THSD7A, SYT13, CC2D2B,
ALOX5, GPR37L1, PROC, DUSP9, ERVW-1, FAM110C, FSBP, ATP6V0E2, ZNF8, PET100, FGFBP3
